# parathyroid hormone receptor binding

Organism: Mus musculus
Source: Gene Ontology annotations
Aspect: molecular function
Evidence codes: IEA electronic annotation; ISO sequence orthology

Binding to a parathyroid hormone receptor.

Genes annotated directly (1):
- Pth (parathyroid hormone): enables, ISO; IEA

Identifier: GO:0031856
Parent terms: is a G protein-coupled receptor binding
Child terms with annotated genes: type 1 parathyroid hormone receptor binding (1)
